Organism: Xenopus laevis
Source: Alliance of Genome Resources disease annotations
Evidence codes: IEA electronic annotation

Associated genes (1):
- pde6b.L (phosphodiesterase 6B L homeolog): implicated via orthology, IEA based on PDE6B (Hsa)

Disease: retinitis pigmentosa 40
A retinitis pigmentosa that has material basis in mutation in the PDE6B gene on chromosome 4p16.
Identifier: DOID:0110375
Synonyms: Rod-cone dysplasia 1; Rod-cone dysplasia 1a; RP40
Parent terms: is a autosomal recessive disease; is a retinitis pigmentosa
